microRNA set: PCSK7
Species: Homo sapiens
Database: miEAA, miRTarBase mature

microRNAs (9):
hsa-miR-1266-5p, hsa-miR-1972, hsa-miR-3664-3p, hsa-miR-4518, hsa-miR-4650-5p, hsa-miR-548c-3p, hsa-miR-551b-5p, hsa-miR-627-3p, hsa-miR-652-3p
